GO term: icosanoid metabolic process
Species: Rattus norvegicus
Database: Gene Ontology annotations
Description: The chemical reactions and pathways involving icosanoids, any of a group of C20 polyunsaturated fatty acids.
Identifier: GO:0006690
Synonyms: eicosanoid metabolic process; eicosanoid metabolism; icosanoid metabolism
Parent terms: is a carboxylic acid metabolic process
Child terms with annotated genes: leukotriene metabolic process (33); prostanoid metabolic process (50); arachidonate metabolic process (84); lipoxygenase pathway (11); icosanoid biosynthetic process (49)
Aspect: biological process
Evidence codes: IDA direct assay; IEA electronic annotation; ISO sequence orthology; ISS sequence or structural similarity

Genes annotated directly (8):
- AABR07054614.1: involved in, IEA
- Cyp2j3 (cytochrome P450, family 2, subfamily j, polypeptide 3): involved in, IEA
- Cyp2j4 (cytochrome P450, family 2, subfamily j, polypeptide 4): involved in, ISO
- Cyp2s1 (cytochrome P450, family 2, subfamily s, polypeptide 1): involved in, IEA; ISO
- Cyp4f1 (cytochrome P450, family 4, subfamily f, polypeptide 1): involved in, IDA PMID:10486137
- Daglb (diacylglycerol lipase, beta): involved in, ISS; ISO
- Ptgis (prostaglandin I2 synthase): involved in, ISO
- Tbxas1 (thromboxane A synthase 1): involved in, ISS; IEA; ISO

Further genes annotated to more specific terms (132):
- Alox12b (arachidonate 12-lipoxygenase, 12R type)
- Syk (spleen associated tyrosine kinase)
- Hpgds (hematopoietic prostaglandin D synthase)
- Cyp2c13 (cytochrome P450, family 2, subfamily c, polypeptide 13)
- Acox1 (acyl-CoA oxidase 1)
- Dpep1 (dipeptidase 1)
- Scp2 (sterol carrier protein 2)
- Akr1c14 (aldo-keto reductase family 1, member C14)
- Pla2g1b (phospholipase A2 group IB)
- Cyp2c55 (cytochrome P450, family 2, subfamily c, polypeptide 55)
- Cyp2f4 (cytochrome P450, family 2, subfamily f, polypeptide 4)
- Ltc4s (leukotriene C4 synthase)
- Akr1c13 (aldo-keto reductase family 1, member C13)
- Pla2g3 (phospholipase A2, group III)
- Cyp2b14 (cytochrome P450, family 2, subfamily b, polypeptide 14)
- Cyp2b1 (cytochrome P450, family 2, subfamily b, polypeptide 1)
- Aloxe3 (arachidonate epidermal lipoxygenase 3)
- Pdpn (podoplanin)
- Lta4h (leukotriene A4 hydrolase)
- Akr1c2 (aldo-keto reductase family 1, member C2)
- Akr1c12l1 (aldo-keto reductase family 1, member C12-like 1)
- LOC134485234 (cytochrome P450 2C6-like)
- Alox15 (arachidonate 15-lipoxygenase)
- Ces2h (carboxylesterase 2H)
- Tnfrsf1a (TNF receptor superfamily member 1A)
- Dpep2 (dipeptidase 2)
- Pla2g4a (phospholipase A2 group 4A)
- Cyp4a8 (cytochrome P450, family 4, subfamily a, polypeptide 8)
- Ggt5 (gamma-glutamyltransferase 5)
- Prg3 (proteoglycan 3, pro eosinophil major basic protein 2)
- Gsta2 (glutathione S-transferase alpha 2)
- Pla2g4f (phospholipase A2, group IVF)
- Ptges3l1 (prostaglandin E synthase 3-like 1)
- Cyp2c24 (cytochrome P450, family 2, subfamily c, polypeptide 24)
- Sphk1 (sphingosine kinase 1)
- Mgst2 (microsomal glutathione S-transferase 2)
- Prxl2b (peroxiredoxin like 2B)
- Pla2g2f (phospholipase A2, group IIF)
- Akr1c8 (aldo-keto reductase family 1 member C8)
- Tlr2 (toll-like receptor 2)
- Cyp4a2l1 (cytochrome P450, family 4, subfamily a, polypeptide 2 like 1)
- Sigmar1 (sigma non-opioid intracellular receptor 1)
- Cyp2b12 (cytochrome P450, family 2, subfamily b, polypeptide 12)
- Atp6v1b1 (ATPase H+ transporting V1 subunit B1)
- Cyp2d2 (cytochrome P450, family 2, subfamily d, polypeptide 2)
- Alox12e (arachidonate 12-lipoxygenase, epidermal)
- Cpa1 (carboxypeptidase A1)
- Camp (cathelicidin antimicrobial peptide)
- Cyp2c11 (cytochrome P450, subfamily 2, polypeptide 11)
- Ptges2 (prostaglandin E synthase 2)
- Cyp4f40 (cytochrome P450, family 4, subfamily f, polypeptide 40)
- Pla2g5 (phospholipase A2, group V)
- Cyp2g1 (cytochrome P450, family 2, subfamily g, polypeptide 1)
- Cyp4a3 (cytochrome P450, family 4, subfamily a, polypeptide 3)
- Pla2g10 (phospholipase A2, group X)
- Cyp2d5 (cytochrome P450, family 2, subfamily d, polypeptide 5)
- Cthrc1 (collagen triple helix repeat containing 1)
- Akr1c3 (aldo-keto reductase family 1, member C3)
- Cyp2d3 (cytochrome P450, family 2, subfamily d, polypeptide 3)
- Mgst3l1 (microsomal glutathione S-transferase 3 like 1)
- Ptges3 (prostaglandin E synthase 3)
- Hpgd (15-hydroxyprostaglandin dehydrogenase)
- Ptgds (prostaglandin D2 synthase)
- Cyp2b21 (cytochrome P450, family 2, subfamily b, polypeptide 21)
- Cyp4a1 (cytochrome P450, family 4, subfamily a, polypeptide 1)
- Pnpla8 (patatin like domain 8, phospholipase A2)
- Gstm1 (glutathione S-transferase mu 1)
- Ncf1 (neutrophil cytosolic factor 1)
- Cyp2c7 (cytochrome P450, family 2, subfamily c, polypeptide 7)
- Cyp4f18 (cytochrome P450, family 4, subfamily f, polypeptide 18)
- Mif (macrophage migration inhibitory factor)
- Mapk3 (mitogen activated protein kinase 3)
- Akr1c19 (aldo-keto reductase family 1, member C19)
- Sco1 (synthesis of cytochrome C oxidase 1)
- Cyp4f4 (cytochrome P450, family 4, subfamily f, polypeptide 4)
- Ptges3l (prostaglandin E synthase 3 like)
- Tlr4 (toll-like receptor 4)
- Ahr (aryl hydrocarbon receptor)
- Akr1b7 (aldo-keto reductase family 1, member B7)
- Cyp4f6 (cytochrome P450, family 4, subfamily f, polypeptide 6)
- Cyp2e1 (cytochrome P450, family 2, subfamily e, polypeptide 1)
- Cd74 (CD74 molecule)
- LOC103691092 (cytochrome P450 2B9-like)
- Ggt1 (gamma-glutamyltransferase 1)
- Fabp1 (fatty acid binding protein 1)
- Cyp2c23 (cytochrome P450, family 2, subfamily c, polypeptide 23)
- Cyp2b3 (cytochrome P450, family 2, subfamily b, polypeptide 3)
- Cyp4a2 (cytochrome P450, family 4, subfamily a, polypeptide 2)
- Cyp1a2 (cytochrome P450, family 1, subfamily a, polypeptide 2)
- Cyp2c22 (cytochrome P450, family 2, subfamily c, polypeptide 22)
- Cyp2u1 (cytochrome P450, family 2, subfamily u, polypeptide 1)
- Akr1b1 (aldo-keto reductase family 1 member B1)
- Ptgs2 (prostaglandin-endoperoxide synthase 2)
- Cyp2b15 (cytochrome P450, family 2, subfamily b, polypeptide 15)
- Cyp2a3 (cytochrome P450, family 2, subfamily a, polypeptide 3)
- Cyp2c7l1 (cytochrome P450, family 2, subfamily c, polypeptide 7 like 1)
- Gpx1 (glutathione peroxidase 1)
- Ptges (prostaglandin E synthase)
- Gsta1 (glutathione S-transferase alpha 1)
- Ptgs1 (prostaglandin-endoperoxide synthase 1)
- Gpx4 (glutathione peroxidase 4)
- Cyp2t1 (cytochrome P450, family 2, subfamily t, polypeptide 1)
- Bdkrb1 (bradykinin receptor B1)
- Fads1 (fatty acid desaturase 1)
- Mgst3 (microsomal glutathione S-transferase 3)
- Cyp2c6 (cytochrome P450, family 2, subfamily C, polypeptide 6)
- Alox15b (arachidonate 15-lipoxygenase, type B)
- Cyp2d4 (cytochrome P450, family 2, subfamily d, polypeptide 4)
- Ephx1 (epoxide hydrolase 1)
- Ptgr2 (prostaglandin reductase 2)
- Alox5ap (arachidonate 5-lipoxygenase activating protein)
- Dagla (diacylglycerol lipase, alpha)
- Gstp1 (glutathione S-transferase pi 1)
- Ptgr1 (prostaglandin reductase 1)
- Abcc1 (ATP binding cassette subfamily C member 1)
- Fcer1a (Fc epsilon receptor Ia)
- Cyp4f37 (cytochrome P450, family 4, subfamily f, polypeptide 37)
- Alox12 (arachidonate 12-lipoxygenase, 12S type)
- Akr1c12 (aldo-keto reductase family 1, member C12)
- Cyp2c12 (cytochrome P450, family 2, subfamily c, polypeptide 12)
- Cyp1b1 (cytochrome P450, family 1, subfamily b, polypeptide 1)
- Abcc10 (ATP binding cassette subfamily C member 10)
- Cyp4f5 (cytochrome P450, family 4, subfamily f, polypeptide 5)
- Cyp2c6v1l1 (cytochrome P450, family 2, subfamily C, polypeptide 6, variant 1 like 1)
- Cyp2b2 (cytochrome P450, family 2, subfamily b, polypeptide 2)
- Cyp2a1 (cytochrome P450, family 2, subfamily a, polypeptide 1)
- Cyp2d1 (cytochrome P450, family 2, subfamily d, polypeptide 1)
- Comt (catechol-O-methyltransferase)
- Alox5 (arachidonate 5-lipoxygenase)
- Cyp2a2 (cytochrome P450, family 2, subfamily a, polypeptide 2)
- Mgll (monoglyceride lipase)
- LOC120098584 (cytochrome P450 2C7-like)
